Organism: Homo sapiens
Source: GenCC gene-disease validity submissions

Genes (1):
- SUN5 (Sad1 and UNC84 domain containing 5): strong (autosomal recessive, Labcorp Genetics (formerly Invitae)) PMID:242362 PMID:251278

Disease: spermatogenic failure 16
Identifier: MONDO:0014961
